Relations of Homo sapiens TLE1 in curated interaction databases, through Pathway Commons

TLE1 interacts with ABCA10 (HPRD) [PMID 16169070]; ACTB (BioGRID) [PMID 35831314]; ALG13 (BioGRID) [PMID 29395067]; ANXA7 (IntAct/BioGRID) [PMID 21900206]; APH1A (BioGRID) [PMID 21988832]; AR (IntAct/BioGRID) [PMID 33640491]; ARHGAP24 (BioGRID) [PMID 36168627]; ARL3 (IntAct/BioGRID/HPRD) [PMID 16169070]; ARL4D (IntAct/BioGRID/HPRD) [PMID 16169070]; ARMC8 (BioGRID) [PMID 33961781]; ATF2 (IntAct/BioGRID) [PMID 22439931]; ATN1 (BioGRID/HPRD) [PMID 16169070]; ATXN10 (IntAct) [PMID 32814053]; BARHL1 (IntAct/BioGRID) [PMID 20211142]; BCL2L1 (IntAct/BioGRID) [PMID 21900206]; BID (IntAct/BioGRID) [PMID 21900206]; BRD4 (BioGRID) [PMID 32416067]; BTBD2 (IntAct/BioGRID/HPRD) [PMID 16169070]; CCL18 (IntAct/BioGRID/HPRD) [PMID 16169070]; CCNB1 (HPRD) [PMID 12397081]; CDK1 (BioGRID/HPRD) [PMID 12397081]; CDKN1A (IntAct/BioGRID) [PMID 21900206]; CDKN2C (IntAct/BioGRID/HPRD) [PMID 16169070]; CELF3 (IntAct/BioGRID/HPRD) [PMID 16169070]; CRCT1 (IntAct/BioGRID/HPRD) [PMID 16169070].
TLE1 interacts with CSNK2B (IntAct/BioGRID) [PMID 21900206]; CTNNB1 (IntAct/BioGRID) [PMID 9751710, 24596249]; CUL4A (BioGRID) [PMID 35831314]; CUL4B (IntAct/BioGRID) [PMID 17041588]; DAZAP2 (IntAct/BioGRID/HPRD) [PMID 16169070, 20211142, 21900206]; DDB1 (BioGRID) [PMID 35831314]; DLEU1 (IntAct/BioGRID/HPRD) [PMID 16169070]; EED (IntAct) [PMID 22439931]; EIF2S2 (IntAct/BioGRID/HPRD) [PMID 16169070]; ELF5 (IntAct/BioGRID) [PMID 35140242]; ELK3 (IntAct/BioGRID) [PMID 35140242]; EN1 (IntAct/BioGRID) [PMID 16571670, 18611861, 19956621, 33961781, 35140242]; EN2 (BioGRID) [PMID 33961781]; ERG (IntAct/BioGRID) [PMID 35140242]; ERH (IntAct/BioGRID/HPRD) [PMID 16169070]; ESR1 (BioGRID) [PMID 23403292]; ESRRG (BioGRID) [PMID 14651967]; ETV4 (IntAct/BioGRID) [PMID 35140242]; EZH2 (IntAct/BioGRID) [PMID 22439931]; FBXL14 (BioGRID) [PMID 33961781]; FEV (IntAct/BioGRID) [PMID 35140242]; FGL1 (BioGRID) [PMID 26186194]; FOS (IntAct/BioGRID) [PMID 35140242]; FOXA1 (IntAct/BioGRID) [PMID 20211142]; FOXA2 (IntAct/BioGRID/HPRD) [PMID 10748198, 20211142].
TLE1 interacts with FOXA3 (IntAct/BioGRID) [PMID 20211142]; FOXB1 (IntAct/BioGRID) [PMID 25609649]; FOXG1 (IntAct/BioGRID/HPRD) [PMID 11238932, 16314515, 18611861, 22354967, 24356439]; FOXI1 (IntAct/BioGRID) [PMID 35140242]; FOXL1 (IntAct/BioGRID) [PMID 35140242]; FOXQ1 (IntAct/BioGRID) [PMID 35140242]; FUBP1 (IntAct/BioGRID) [PMID 16169070]; FXYD6 (IntAct/BioGRID/HPRD) [PMID 16169070]; GADD45A (IntAct/BioGRID) [PMID 21900206]; GATA1 (IntAct/BioGRID) [PMID 35140242]; GATA2 (IntAct/BioGRID) [PMID 35140242]; GATA3 (IntAct/BioGRID) [PMID 35140242]; GCM1 (IntAct/BioGRID) [PMID 35140242]; GOLGA2 (IntAct/BioGRID) [PMID 29568061]; GRB7 (IntAct/BioGRID) [PMID 21900206]; GRN (IntAct) [PMID 32814053]; GSK3B (IntAct/BioGRID) [PMID 21900206]; GSTM4 (IntAct/BioGRID/HPRD) [PMID 16169070]; H4C1 (IntAct) [PMID 24596249]; H4C11 (IntAct) [PMID 24596249]; H4C12 (IntAct) [PMID 24596249]; H4C13 (IntAct) [PMID 24596249]; H4C14 (IntAct) [PMID 24596249]; H4C15 (IntAct) [PMID 24596249]; H4C16 (IntAct) [PMID 24596249].
TLE1 interacts with H4C2 (IntAct) [PMID 24596249]; H4C3 (IntAct) [PMID 24596249]; H4C4 (IntAct) [PMID 24596249]; H4C5 (IntAct) [PMID 24596249]; H4C6 (IntAct) [PMID 24596249]; H4C8 (IntAct) [PMID 24596249]; H4C9 (IntAct) [PMID 24596249]; HDAC1 (IntAct/BioGRID) [PMID 19101520, 22439931]; HDAC3 (IntAct) [PMID 21251616]; HES1 (BioGRID/HPRD) [PMID 8687460, 18611861, 19321451, 19956621, 24270405, 33961781]; HES4 (BioGRID) [PMID 33961781]; HES6 (IntAct/BioGRID) [PMID 11551980, 20211142, 33961781]; HESX1 (BioGRID) [PMID 11731482]; HEXB (IntAct) [PMID 32814053]; HEY1 (BioGRID) [PMID 19321451, 33961781]; HHEX (BIND/BioGRID/HPRD) [PMID 15187083]; HIPK2 (IntAct) [PMID 15896780]; HLA-DQA1 (IntAct/BioGRID/HPRD) [PMID 16169070]; HLX (IntAct/BioGRID) [PMID 28514442, 33961781]; HMGB1 (BioGRID/HPRD) [PMID 11748221]; HNF1A (HPRD) [PMID 10209158]; HNF1B (IntAct/BioGRID) [PMID 35140242]; HNF4A (IntAct/BioGRID) [PMID 35140242]; HOXA1 (BioGRID) [PMID 26186194]; HSPA1A (BioGRID) [PMID 33961781].
TLE1 interacts with HSPA1B (BioGRID) [PMID 33961781]; HSPA4 (BioGRID) [PMID 35831314]; HSPA7 (BioGRID) [PMID 33961781]; HSPE1 (IntAct/BioGRID/HPRD) [PMID 16169070]; IFT43 (BioGRID) [PMID 33961781]; IL6ST (BioGRID/HPRD) [PMID 12030375]; IRF4 (IntAct/BioGRID) [PMID 35140242]; IRF8 (IntAct/BioGRID) [PMID 35140242]; ISX (IntAct/BioGRID) [PMID 35140242]; KBTBD4 (BioGRID) [PMID 33417871]; KDM6A (BioGRID/HPRD) [PMID 9854018]; KIAA0408 (IntAct/BioGRID) [PMID 21900206]; KLF3 (IntAct/BioGRID) [PMID 35140242]; KLF4 (IntAct/BioGRID) [PMID 35140242]; KLF5 (IntAct/BioGRID) [PMID 35140242]; LEF1 (BIND/IntAct/BioGRID/HPRD) [PMID 9751710, 15768032]; LHX1 (IntAct/BioGRID) [PMID 35140242]; LHX2 (IntAct/BioGRID) [PMID 35140242]; LHX3 (IntAct/BioGRID) [PMID 35140242]; LHX4 (IntAct/BioGRID) [PMID 35140242]; LHX8 (IntAct/BioGRID) [PMID 35140242]; MAEA (BioGRID) [PMID 33961781]; MFAP4 (BioGRID) [PMID 33961781]; MORF4L2 (HPRD) [PMID 12391155]; MPHOSPH6 (IntAct/BioGRID/HPRD) [PMID 16169070].
TLE1 interacts with MSX1 (HPRD) [PMID 16002402]; MSX2 (IntAct/BioGRID) [PMID 20211142]; MYH10 (BioGRID) [PMID 35831314]; MYOD1 (IntAct/BioGRID) [PMID 35140242]; NCL (BioGRID) [PMID 35831314]; NFIA (IntAct/BioGRID) [PMID 35140242]; NFIB (IntAct/BioGRID) [PMID 35140242]; NFIC (IntAct/BioGRID) [PMID 35140242]; NFIX (IntAct/BioGRID) [PMID 35140242]; NKX2-5 (IntAct/BioGRID) [PMID 20211142]; NOD2 (IntAct/BioGRID) [PMID 21699783]; NONO (BioGRID) [PMID 35831314]; NPM1 (BioGRID) [PMID 35831314]; NUDT21 (IntAct/BioGRID) [PMID 21900206]; NUP35 (BioGRID) [PMID 32344865]; PAFAH1B3 (IntAct/BioGRID/HPRD) [PMID 16169070]; PARP1 (BioGRID) [PMID 35831314]; PAX2 (IntAct/BioGRID) [PMID 35140242]; PAX6 (IntAct/BioGRID) [PMID 35140242]; PAX7 (IntAct/BioGRID) [PMID 35140242]; PAX8 (IntAct/BioGRID) [PMID 35140242]; PAX9 (IntAct/BioGRID) [PMID 20211142, 35140242]; PCBP3 (BioGRID) [PMID 33961781]; PCDHA4 (IntAct/BioGRID/HPRD) [PMID 16169070]; PEX2 (IntAct/BioGRID/HPRD) [PMID 16169070].
TLE1 interacts with PFN1 (IntAct/BioGRID/HPRD) [PMID 16169070]; PIN1 (BioGRID) [PMID 24270405]; PLEKHA4 (BioGRID) [PMID 31091453]; PLSCR4 (BioGRID) [PMID 26186194]; POLB (IntAct/BioGRID/HPRD) [PMID 16169070]; POLE2 (IntAct/BioGRID/HPRD) [PMID 16169070]; PRDM1 (IntAct/BioGRID/HPRD) [PMID 9887105, 35140242]; PRKN (IntAct/BioGRID) [PMID 32814053, 35509820]; PROP1 (BioGRID) [PMID 20181723]; PRRC2B (BioGRID) [PMID 29395067]; PSMD11 (IntAct/BioGRID/HPRD) [PMID 16169070]; QPRT (BioGRID) [PMID 26186194]; RAB35 (HPRD) [PMID 11551980]; RAD50 (BioGRID) [PMID 35831314]; RAP1B (IntAct/BioGRID) [PMID 21900206]; RARA (BioGRID) [PMID 35831314]; RBBP4 (BioGRID) [PMID 35831314]; RCC1 (IntAct/BioGRID) [PMID 21900206]; RELA (BIND/BioGRID) [PMID 10660609]; RERE (IntAct) [PMID 16169070]; RIPPLY1 (IntAct/BioGRID) [PMID 28514442, 33961781]; RIPPLY2 (IntAct/BioGRID) [PMID 28514442, 33961781]; RIPPLY3 (BioGRID) [PMID 33961781]; RNF10 (IntAct/BioGRID/HPRD) [PMID 16169070]; RNF11 (IntAct) [PMID 32814053].
TLE1 interacts with RPA2 (IntAct/BioGRID/HPRD) [PMID 16169070]; RUNX1 (BIND/IntAct/BioGRID/HPRD) [PMID 9751710]; RUNX2 (IntAct/DIP/BioGRID) [PMID 20160071]; RUNX3 (BIND/IntAct/BioGRID/HPRD) [PMID 9751710]; SAT1 (IntAct/BioGRID/HPRD) [PMID 16169070]; SATB1 (BioGRID) [PMID 33961781]; SBF1 (BioGRID) [PMID 25659891]; SERPINB9 (IntAct/BioGRID/HPRD) [PMID 16169070]; SIN3A (BioGRID) [PMID 35831314]; SIRT1 (IntAct/BioGRID) [PMID 17680780]; SIX1 (BIND/HPRD) [PMID 12441302]; SIX2 (BIND/IntAct/BioGRID/HPRD) [PMID 12441302, 28514442]; SIX3 (BIND/BioGRID/HPRD) [PMID 12441302]; SIX4 (BIND) [PMID 12441302]; SIX6 (BIND/BioGRID/HPRD) [PMID 12441302, 33961781]; SMARCA2 (IntAct) [PMID 22439931]; SMG7 (BioGRID) [PMID 29395067]; SMN1 (IntAct/BioGRID) [PMID 21900206]; SMN2 (IntAct/BioGRID) [PMID 21900206]; SNRPG (IntAct/BioGRID/HPRD) [PMID 16169070]; SOX10 (IntAct/BioGRID) [PMID 35140242]; SOX15 (IntAct/BioGRID) [PMID 35140242]; SOX17 (IntAct/BioGRID) [PMID 35140242]; SOX2 (IntAct/BioGRID) [PMID 28794006, 35140242]; SOX5 (IntAct/BioGRID) [PMID 35140242].
TLE1 interacts with SOX6 (IntAct/BioGRID) [PMID 35140242]; SOX7 (IntAct) [PMID 35016035]; SOX9 (IntAct/BioGRID) [PMID 35140242]; SP7 (IntAct/BioGRID) [PMID 35140242]; SRP14 (BioGRID) [PMID 35271311]; SS18 (BioGRID) [PMID 22439931]; SSX2 (BioGRID) [PMID 22439931]; SSX2B (BioGRID) [PMID 22439931]; STARD7 (BioGRID) [PMID 26186194]; SUZ12 (IntAct) [PMID 22439931]; TBR1 (IntAct/BioGRID) [PMID 35140242]; TBX1 (BioGRID) [PMID 33961781]; TBX20 (IntAct/BioGRID) [PMID 26186194, 28514442, 33961781]; TBXT (IntAct/BioGRID) [PMID 35140242]; TCF3 (BioGRID) [PMID 18611861, 24596249]; TCF4 (IntAct/BioGRID) [PMID 24596249]; TEAD1 (IntAct/BioGRID) [PMID 35140242]; TK1 (IntAct/BioGRID/HPRD) [PMID 16169070, 21900206]; TLE2 (IntAct/BioGRID/HPRD) [PMID 9874198, 24981860, 33961781, 37689310]; TLE3 (IntAct/BioGRID/HPRD) [PMID 12397081, 28514442, 33961781, 37689310]; TLE4 (IntAct/BioGRID) [PMID 16314515, 24981860, 28514442, 33961781]; TLE5 (IntAct/BioGRID) [PMID 17353931, 22354967, 33961781]; TLX1 (IntAct/BioGRID) [PMID 19250647, 35140242]; TLX2 (IntAct/BioGRID) [PMID 20211142, 35140242]; TLX3 (IntAct/BioGRID) [PMID 19250647, 20211142, 35140242].
TLE1 interacts with TMSB4X (IntAct) [PMID 16169070]; TNIP2 (BioGRID) [PMID 27609421]; TNNI2 (IntAct/BioGRID) [PMID 28514442]; TOP2B (BioGRID) [PMID 35831314]; TRIM25 (BioGRID) [PMID 29117863]; TRIM67 (BioGRID) [PMID 36215168]; TSC22D1 (IntAct/BioGRID) [PMID 21900206]; UBTF (IntAct/DIP/BioGRID) [PMID 20160071]; UTY (BioGRID/HPRD) [PMID 9854018]; VENTX (IntAct/BioGRID) [PMID 20211142, 28514442, 33961781]; VHL (IntAct) [PMID 17353931]; VIRMA (BioGRID) [PMID 29507755]; VSX1 (IntAct/BioGRID) [PMID 35140242]; ZFP64 (IntAct/BioGRID/HPRD) [PMID 16169070].
TLE1 is in a complex with ACTB (CORUM) [PMID 15607978]; CUL4A (CORUM) [PMID 17041588]; DDB1 (CORUM) [PMID 17041588]; H3C1 (CORUM) [PMID 9334241]; H3C10 (CORUM) [PMID 9334241]; H3C11 (CORUM) [PMID 9334241]; H3C12 (CORUM) [PMID 9334241]; H3C2 (CORUM) [PMID 9334241]; H3C3 (CORUM) [PMID 9334241]; H3C4 (CORUM) [PMID 9334241]; H3C6 (CORUM) [PMID 9334241]; H3C7 (CORUM) [PMID 9334241]; H3C8 (CORUM) [PMID 9334241]; HDAC1 (CORUM) [PMID 10559189, 11752591]; HESX1 (CORUM) [PMID 11731482]; HIPK2 (CORUM) [PMID 10559189]; HSPA4 (CORUM) [PMID 15607978]; MYH10 (CORUM) [PMID 15607978]; NCL (CORUM) [PMID 15607978]; NKX3-1 (CORUM) [PMID 10559189]; NONO (CORUM) [PMID 15607978]; NPM1 (CORUM) [PMID 15607978]; PARP1 (CORUM) [PMID 15607978]; POU2AF1 (CORUM) [PMID 16103132]; POU2F1 (CORUM) [PMID 16103132].
TLE1 is in a complex with RAD50 (CORUM) [PMID 15607978]; RBBP4 (CORUM) [PMID 10559189]; SIN3A (CORUM) [PMID 10559189]; TBX20 (CORUM) [PMID 24024827]; TLE2 (CORUM) [PMID 9874198]; TOP2B (CORUM) [PMID 15607978].